Organism: Canis lupus familiaris
Source: Gene Ontology annotations
Aspect: molecular function
Evidence codes: IEA electronic annotation

Genes annotated directly (1):
- CLEC4G (C-type lectin domain family 4 member G): enables, IEA

GO term: virus coreceptor activity
Combining with a virus component, and in cooperation with a nearby primary receptor, initiating a change in cell activity.
Identifier: GO:0120274
Synonyms: viral coreceptor activity
Parent terms: is a exogenous protein binding
